Organism: Homo sapiens
Source: miEAA, miRTarBase mature

microRNAs (38):
hsa-miR-1182, hsa-miR-124-3p, hsa-miR-1304-3p, hsa-miR-3120-3p, hsa-miR-335-5p, hsa-miR-3674, hsa-miR-3714, hsa-miR-3910, hsa-miR-3929, hsa-miR-4423-5p, hsa-miR-4477b, hsa-miR-4478, hsa-miR-4524a-3p, hsa-miR-4524b-3p, hsa-miR-4732-5p, hsa-miR-4781-3p, hsa-miR-506-3p, hsa-miR-548ac, hsa-miR-548ae-3p, hsa-miR-548ah-3p, hsa-miR-548aj-3p, hsa-miR-548am-3p, hsa-miR-548aq-3p, hsa-miR-548bb-3p, hsa-miR-548d-3p,
hsa-miR-548h-3p, hsa-miR-548j-3p, hsa-miR-548x-3p, hsa-miR-548z, hsa-miR-5582-3p, hsa-miR-5702, hsa-miR-627-5p, hsa-miR-6501-5p, hsa-miR-6832-5p, hsa-miR-744-3p, hsa-miR-7856-5p, hsa-miR-8081, hsa-miR-937-5p

microRNA set: CD1D
